Organism: Caenorhabditis elegans
Source: WormEnrichr library GO Molecular Function GeneRIF Predicted zscore
Set type: genes predicted for the term from their co-expression with genes already linked to it

Genes (200):
abt-2 gem-1 pde-1 ptl-1 ilcr-1 kin-29 F32B5.7 ist-1 pes-7 gpcp-1 rpy-1 ipla-7 nkb-3 lgc-39 F28C1.3 ncs-2 trak-1 unc-53 T01E8.1 nhr-5 unc-16 tep-1 F32B5.6 inx-1 qui-1
gcy-28 gtl-1 kin-2 rskn-2 glt-4 tpa-1 rbf-1 bar-1 avr-15 nep-26 C26D10.6 pgp-11 plc-1 abts-3 lin-14 ncx-4 xbx-5 unc-1 F21D12.3 saeg-1 T23F2.2 trk-1 zyx-1 ida-1 nep-11
ptr-24 clip-1 dyn-1 dyc-1 eat-6 mca-3 akap-1 nhr-27 crim-1 ampd-1 pde-3 exc-5 unc-36 aex-3 hlh-30 B0303.11 pde-6 slo-2 tat-2 unc-103 mgl-2 DH11.5 snf-3 ceh-18 unc-7
jph-1 rgs-6 T28D6.5 frm-3 Y70G10A.3 dkf-2 lgc-56 lec-3 T12A7.2 hif-1 ncr-1 npr-28 nhr-1 C44H9.5 catp-7 C34F6.10 kin-1 unc-41 lev-10 lgc-50 lin-18 trp-2 dgk-5 clh-2 ncx-2
dop-2 C14A4.12 cab-1 unc-64 unc-82 cca-1 H10E21.5 F46G10.2 clp-4 mrp-1 unc-18 ifb-2 nhx-4 maf-1 egl-15 camt-1 gbb-1 klp-4 spv-1 mig-39 unc-13 T13H5.1 nep-21 unc-80 egl-8
tax-6 aat-5 amt-3 nrx-1 sma-10 K03A11.5 mpz-1 ptr-13 tps-1 unc-49 pitp-1 dop-5 F54G2.1 itx-1 Y105C5A.15 egl-4 dnbp-1 rege-1 pept-3 itr-1 egl-19 hda-4 unc-10 rig-6 unc-79
sipa-1 ace-2 gei-1 unk-1 ccch-1 cpna-1 kin-36 acs-17 egl-10 mfsd-6 dlk-1 nrsn-1 ZC581.9 Y54G2A.26 dmsr-8 gar-2 mca-2 daf-5 dmsr-1 K05F1.6 pde-4 unc-104 lfi-1 unc-14 nlg-1
nlp-14 zfh-2 unc-43 cpna-5 tom-1 nhr-88 ZK121.2 pdfr-1 acy-4 pkc-1 nep-2 acy-3 ckr-2 unc-2 T19D12.6 hir-1 cest-26 unc-9 bam-2 mef-2 dgk-1 nkb-1 let-23 lim-9 mbl-1

Gene list: anion:anion antiporter activity (GO:0015301)
